Gene set: MP_ABNORMAL_MEMORY_T_CELL_PHYSIOLOGY
Species: Mus musculus
Database: MSigDB 2026.2.Mm, Mammalian Phenotype Ontology
Description: any functional anomaly of the set of long-lived T cells differentiated from T cells activated by a specific antigen encountered during a past immune response
Exact source: MP:0008051

Members (17):
Clec1a, Itk, Zbtb46, Flt3l, Il23a, Hnrnpll, Tnfrsf9, Igha, Il21r, Sh2d1a, Cd69, Bcl2l1, Tcf7, Cd8a, Ppp3cb, Ebag9, H2-T23
